GO term: negative regulation of cell activation
Species: Bos taurus
Database: Gene Ontology annotations
Description: Any process that stops, prevents, or reduces the frequency, rate or extent of cell activation.
Identifier: GO:0050866
Synonyms: down regulation of cell activation; down-regulation of cell activation; downregulation of cell activation
Parent terms: is a negative regulation of cellular process; is a regulation of cell activation; is a negative regulation of multicellular organismal process
Regulates: negatively regulates cell activation
Child terms with annotated genes: negative regulation of leukocyte activation (80); negative regulation of platelet activation (12); negative regulation of astrocyte activation (2)
Aspect: biological process
Evidence codes: IEA electronic annotation

Genes annotated directly (1):
- EMILIN1 (elastin microfibril interfacer 1): involved in, IEA

Further genes annotated to more specific terms (92):
- A0AAF6ZA83
- A0AAF6ZDH4
- ADAMTS18 (ADAM metallopeptidase with thrombospondin type 1 motif 18)
- ALOX12 (arachidonate 12-lipoxygenase, 12S type)
- ANXA1 (annexin A1)
- APOE (apolipoprotein E)
- ARG1 (arginase 1)
- ARG2 (arginase 2)
- ASCL2 (achaete-scute family bHLH transcription factor 2)
- BANK1 (B cell scaffold protein with ankyrin repeats 1)
- BCL6 (BCL6 transcription repressor)
- BMP4 (bone morphogenetic protein 4)
- BPI (bactericidal permeability increasing protein)
- CBLB (Cbl proto-oncogene B)
- CD200 (CD200 molecule)
- CD274 (CD274 molecule)
- CD69 (CD69 molecule)
- CD84 (CD84 molecule)
- CD9 (CD9 molecule)
- CEBPB (CCAAT enhancer binding protein beta)
- CLNK (cytokine dependent hematopoietic cell linker)
- CSK (C-terminal Src kinase)
- CTLA4 (cytotoxic T-lymphocyte associated protein 4)
- DAPL1 (death associated protein like 1)
- DLG5 (discs large MAGUK scaffold protein 5)
- ENPP3 (ectonucleotide pyrophosphatase/phosphodiesterase 3)
- FAM76B (family with sequence similarity 76 member B)
- FER (FER tyrosine kinase)
- FGL1 (fibrinogen like 1)
- FN1 (fibronectin 1)
- FOXJ1 (forkhead box J1)
- FOXP3 (forkhead box P3)
- FYN (FYN proto-oncogene, Src family tyrosine kinase)
- GLI3 (GLI family zinc finger 3)
- GLMN (glomulin, FKBP associated protein)
- GPER1 (G protein-coupled estrogen receptor 1)
- GPNMB (glycoprotein nmb)
- GRN (granulin precursor)
- IHH (Indian hedgehog signaling molecule)
- IL10 (interleukin 10)
- IL4I1 (interleukin 4 induced 1)
- ILDR2 (immunoglobulin like domain containing receptor 2)
- IRF1 (interferon regulatory factor 1)
- JAK3 (Janus kinase 3)
- LAG3 (lymphocyte activating 3)
- LAPTM5 (lysosomal protein transmembrane 5)
- LAX1 (lymphocyte transmembrane adaptor 1)
- LDLR (low density lipoprotein receptor)
- LGALS9 (galectin 9)
- LOC507201 (phospholipase A2, group IIA (platelets, synovial fluid))
- LOC615045 (phospholipase A2, membrane associated)
- LOXL3 (lysyl oxidase like 3)
- LRFN5 (leucine rich repeat and fibronectin type III domain containing 5)
- NR1D1 (nuclear receptor subfamily 1 group D member 1)
- NR1H3 (nuclear receptor subfamily 1 group H member 3)
- P00974
- PAG1 (phosphoprotein membrane anchor with glycosphingolipid microdomains 1)
- PDCD1 (programmed cell death 1)
- PDCD1LG2 (programmed cell death 1 ligand 2)
- PDGFA (platelet derived growth factor subunit A)
- PLA2G2D3 (calcium-dependent phospholipase A2 PLA2G2D3)
- PLA2G5 (phospholipase A2 group V)
- PRKAR1A (protein kinase cAMP-dependent type I regulatory subunit alpha)
- PRKCD (protein kinase C delta)
- PRKG1 (protein kinase cGMP-dependent 1)
- PTPN22 (protein tyrosine phosphatase non-receptor type 22)
- RC3H1 (ring finger and CCCH-type domains 1)
- RC3H2 (ring finger and CCCH-type domains 2)
- RIPOR2 (RHO family interacting cell polarization regulator 2)
- SCRIB (scribble planar cell polarity protein)
- SDC4 (syndecan 4)
- SERPINE2 (serpin family E member 2)
- SH2B3 (SH2B adaptor protein 3)
- SMAD7 (SMAD family member 7)
- SOCS1 (suppressor of cytokine signaling 1)
- SOCS5 (suppressor of cytokine signaling 5)
- SRC (SRC proto-oncogene, non-receptor tyrosine kinase)
- TBX21 (T-box transcription factor 21)
- TIGIT (T cell immunoreceptor with Ig and ITIM domains)
- TIPE2 (TNF alpha induced protein 8 like 2)
- TMEM131L (transmembrane 131 like)
- TMX1 (thioredoxin related transmembrane protein 1)
- TNFAIP3 (TNF alpha induced protein 3)
- TNFRSF21 (TNF receptor superfamily member 21)
- TWSG1 (twisted gastrulation BMP signaling modulator 1)
- TYROBP (transmembrane immune signaling adaptor TYROBP)
- UFL1 (UFM1 specific ligase 1)
- VSIG4 (V-set and immunoglobulin domain containing 4)
- VSIR (V-set immunoregulatory receptor)
- VTCN1 (V-set domain containing T cell activation inhibitor 1)
- ZC3H12A (zinc finger CCCH-type containing 12A)
- ZC3H8 (zinc finger CCCH-type containing 8)
